# Termination of O-glycan biosynthesis

Organism: Homo sapiens
Source: Harmonizome dataset Reactome Pathways 2014
Set type: pathway

Genes (26):
- ST6GALNAC4 (ST6 N-acetylgalactosaminide alpha-2,6-sialyltransferase 4)
- MUC4 (mucin 4, cell surface associated)
- MUC5AC (mucin 5AC, oligomeric mucus/gel-forming)
- ST6GALNAC2 (ST6 N-acetylgalactosaminide alpha-2,6-sialyltransferase 2)
- MUC19 (mucin 19, oligomeric (gene/pseudogene))
- MUC16 (mucin 16, cell surface associated)
- MUC7 (mucin 7, secreted)
- MUC1 (mucin 1, cell surface associated)
- ST6GAL1 (ST6 beta-galactoside alpha-2,6-sialyltransferase 1)
- MUC12 (mucin 12, cell surface associated)
- ST3GAL1 (ST3 beta-galactoside alpha-2,3-sialyltransferase 1)
- ST3GAL2 (ST3 beta-galactoside alpha-2,3-sialyltransferase 2)
- MUC17 (mucin 17, cell surface associated)
- ST3GAL4 (ST3 beta-galactoside alpha-2,3-sialyltransferase 4)
- MUCL1 (mucin like 1)
- MUC6 (mucin 6, oligomeric mucus/gel-forming (gene/pseudogene))
- ST6GALNAC3 (ST6 N-acetylgalactosaminide alpha-2,6-sialyltransferase 3)
- MUC3A (mucin 3A, cell surface associated)
- MUC3B (mucin 3B, cell surface associated)
- MUC15 (mucin 15, cell surface associated)
- ST3GAL3 (ST3 beta-galactoside alpha-2,3-sialyltransferase 3)
- MUC21 (mucin 21, cell surface associated)
- MUC2 (mucin 2, oligomeric mucus/gel-forming)
- MUC20 (mucin 20, cell surface associated)
- MUC13 (mucin 13, cell surface associated)
- MUC5B (mucin 5B, oligomeric mucus/gel-forming)

Link: http://www.reactome.org/PathwayBrowser/#/R-HSA-977068
